Organism: Homo sapiens
Source: ChEA3, ARCHS4 co-expression library
Content: the 300 genes whose expression follows the factor's most closely across public RNA-seq samples

Co-expressed genes (300):
ABCD1P5, CBX3P9, PRKACG, FGF6, RRM2P2, FTH1P23, FTH1P10, OR10J3, HOXA11, PTENP1, DHH, ADRA2C, ATP5MC1P3, RPL38, RPL6P27, HMGA1P3, PTCHD3, PMS2, FGF21, H2AX, IL22RA2, COX5AP2, MOS, CBX3P4, MAGEA11,
PRAME, PEX12P1, AKR1B1P2, RPL6P29, CASP12, HMGA1P8, SERPINA9, WNT6, MAGEB1, SSX1, TNXA, RPL35, HDAC1P1, KRT18P3, TWIST2, ABCC12, DPPA2, IFNL3, WNT3A, ADRA1B, MSH4, CNTF, EFNA2, ABCB10P4, EPO,
GML, NTN3, RPS7, ATF4P4, DTX1, VDAC1P11, ELK1, CARM1, MAGEB3, RHOXF2, H3C10, RAD23B, VDAC1P1, AKT1S1, MAGEA1, THPO, TLX1, ALDH1A2, ABL1, NAP1L4P3, UTF1, TNN, FGF16, TRIP13, WNT1,
TNFSF9, NGF, CMTM1, SSTR5, COX7BP2, SOCS5P3, CPZ, GAGE1, WNT2, KRT18P33, PKMYT1, SERPINH1, VEGFB, VARS1, PHF19, CPED1, SSX11P, PCOLCE, CXCR5, NUP214, KCNH2, BAG2, ABCD1P3, ANTXR1, CD40,
KRT18P1, CD248, ADRA1D, MAZ, ATP5MC1P5, EEF1GP8, PMS2P3, CBX3P5, OR7H1P, TRAF7, FOXD3, LRP5, MCM5, CIZ1, NAT2, ADAMTS14, HMGA1P1, PAMR1, AMER1, ZBED10P, FZD2, MAGEC2, CDC45, LRFN4, FOXI1,
IRF6, KIF2C, MEN1, SLC29A2, KRT18P48, MAP2K2, TRIM28, ETV2, GRP, WNT5A, PKN3, NID1, DVL1, MADCAM1, SLC4A2, EIF4BP3, MAGEA6, ATAD3A, SYDE1, CHMP1AP1, PHB2, SRM, CBX3P1, YDJC, CNOT3,
VENTXP3, OSR2, TOR4A, GAGE2A, ISLR, XAB2, OR4R2P, SLC38A5, IFNA7, DPPA3P1, SAGE1, EXO1, NMU, COL1A1, TNFRSF17, RFC3, UBAC1, COX7BP1, MAGEA2B, ACTN4, HIRA, CREB3L1, FOXC2, IRAK1, PA2G4P2,
CSNK2B, ACKR4, PITX1, MDC1, CD70, IL19, POM121L10P, OR51B4, FSCN1, SOCS1, MAPK12, ESRRB, CCR8, HIC2, NTF3, FADS1, ANAPC2, TCF3, RPTOR, OR5M7P, CDKN2C, MMP2, GAGE2E, ADAMTSL4, RBPJP6,
TIMP2, PLCD3, IHH, GALNT2, KRT18P18, HMGA1, CTCFL, CSAG1, HOXB9, TCL1B, TRIP6, RIN1, GAGE12F, GAGE12G, NRG2, OR51B5, PYCR1, PIEZO1, MAP2K7, MRC2, CASP5, LRRC59, TFDP1, NCOR2, MMP11,
EIF4G1, WNT5B, MTATP6P22, FGFRL1, LONP1, PDGFRB, MRGPRF, EHD2, RACGAP1, PFDN2, SORD2P, FKBP10, PLK1, MAGEC1, FADD, KRT18P38, FAF1, SCARB1, VASN, CAD, BMP1, PAICS, GAGE13, PASD1, ERCC2,
MAGEA12, PSMG1, CCL27, COL12A1, E2F1, MTA1, SLC1A5, BBC3, MEIOB, MYBL2, IGHV1OR15-6, TSSK5P, ATP6V1G2-DDX39B, DVL2, HDAC1, KDM5C, RANBP1, LOXL2, MAGEB2, RPRM, QSOX2, GABRE, MAGEA2, CCR10, FOXD2,
FAM178B, KMT5A, PRKAG3, CDK16, ZNF598, PRSS21, COL5A1, GLP2R, HBZ, E2F5, SH3PXD2A, NOC2L, FANCB, NFATC4, SLC7A5, CTAG2, POLD1, BCAR1, CCNA2, RUVBL1, PRRC2A, UBE2I, GRIN2D, RAB23, MAGEA3

Transcription factor: FOXL2 (forkhead box L2)
